# Adoprazine

Organism: Homo sapiens
Source: Probes & Drugs

Targets (10):
- ADRA1A (adrenoceptor alpha 1A): biochemical pActivity 6.3
- HTR1A (5-hydroxytryptamine receptor 1A): agonist, modulator; biochemical pActivity 8.06; cellular pActivity 8.66; drug target
- DRD4 (dopamine receptor D4): cellular pActivity 8.0
- HTR7 (5-hydroxytryptamine receptor 7): cellular pActivity 7.2
- ADRA1B (adrenoceptor alpha 1B): biochemical pActivity 6.3
- DRD2 (dopamine receptor D2): modulator, antagonist; biochemical pActivity 8.08; cellular pActivity 8.4; drug target
- DRD3 (dopamine receptor D3): cellular pActivity 8.4
- HTR2B (5-hydroxytryptamine receptor 2B): cellular pActivity 7.9
- HTR2A (5-hydroxytryptamine receptor 2A): biochemical pActivity 6.14; cellular pActivity 6.6
- ADRA1D (adrenoceptor alpha 1D): biochemical pActivity 6.3
